U2AF2 HepG2 (part 1 of 2)
Homo sapiens, ENCODE eCLIP, as collected in the RBP Gene Set Collection v1.0

Content: genes whose RNA carries reproducible eCLIP peaks of the protein in the named cell line

Bound RNAs (3964):
A1CF, A2M, AAAS, AACS, AADAT, AAK1, AARS1, AARS2, AASS, ABCA1, ABCA11P, ABCA5, ABCA7, ABCB4, ABCB6, ABCC1, ABCC10, ABCC2, ABCC3, ABCC4, ABCC5, ABCC6, ABCD3, ABCD4, ABCE1,
ABCF1, ABCG5, ABHD18, ABHD3, ABI1, ABI2, ABL1, ABL2, ABLIM1, ACAA1, ACACA, ACAD10, ACAD11, ACAD8, ACADM, ACADSB, ACADVL, ACAP2, ACBD4, ACBD6, ACIN1, ACLY, ACOT8, ACOX1, ACOX2,
ACOX3, ACP2, ACP6, ACSF2, ACSL1, ACSL3, ACSL4, ACSL5, ACSM3, ACSS1, ACSS2, ACSS3, ACTN1, ACTR3, ACTR6, ACTR8, ACVR1, ACVR2A, ACYP1, ACYP2, ADAM10, ADAM9, ADAR, ADARB1, ADAT2,
ADCK1, ADCY9, ADD1, ADD3, ADGRA3, ADGRG6, ADGRL2, ADH4, ADH6, ADIPOR2, ADK, ADNP, ADNP2, ADPRS, ADSL, ADSS2, AFDN, AFF1, AFF4, AFG1L, AFG2A, AFG2B, AFG3L1P, AFP, AFTPH,
AGAP1, AGFG1, AGFG2, AGK, AGL, AGMAT, AGO3, AGO4, AGPAT3, AGPAT5, AGPS, AGTPBP1, AHCTF1, AHCY, AHCYL1, AHI1, AHR, AHSA1, AHSA2P, AIG1, AJUBA, AK2, AK3, AKAP1, AKAP10,
AKAP17A, AKAP8, AKAP8L, AKAP9, AKNAD1, AKR1A1, AKR1C1, AKR1C2, AKR1C3, ALAD, ALB, ALCAM, ALDH18A1, ALDH1A1, ALDH5A1, ALDH7A1, ALG11, ALG13, ALG5, ALG8, ALG9, ALKBH1, ALMS1, ALMS1-IT1, ALS2,
ALYREF, AMBRA1, AMD1, AMMECR1L, ANAPC1, ANAPC16, ANAPC1P2, ANAPC4, ANAPC5, ANAPC7, ANGEL1, ANGEL2, ANKFY1, ANKHD1, ANKHD1-EIF4EBP3, ANKIB1, ANKLE2, ANKMY2, ANKRA2, ANKRD10, ANKRD11, ANKRD12, ANKRD13C, ANKRD16, ANKRD17,
ANKRD18A, ANKRD26, ANKRD36, ANKRD36B, ANKRD40, ANKRD42-DT, ANKRD52, ANKRD54, ANKS1A, ANKS3, ANKZF1, ANO6, ANXA4, AOPEP, AP1AR, AP1G1, AP1G2, AP1M1, AP2A2, AP3B1, AP3D1, AP3S1, AP4B1, AP5M1, APBB2,
APEH, APEX2, API5, APMAP, APOB, APOC2, APOC4-APOC2, APOH, APOL2, APOLD1, APOM, APPBP2, APPL2, APRG1, APTR, APTX, AQR, AREL1, ARF5, ARFGAP2, ARFGEF2, ARFIP1, ARFIP2, ARGLU1, ARHGAP12,
ARHGAP17, ARHGAP18, ARHGAP21, ARHGAP29, ARHGAP5, ARHGEF10L, ARHGEF11, ARHGEF12, ARHGEF28, ARHGEF3, ARHGEF7, ARID1A, ARID1B, ARID2, ARID4A, ARID4B, ARIH1, ARIH2, ARK2N, ARL14EP, ARL5A, ARL5B, ARL6IP6, ARL8B, ARMC10,
ARMC8, ARMC9, ARMH3, ARMH4, ARNT, ARPC2, ARPC4, ARPC4-TTLL3, ARPP19, ARRB1, ARSB, ARVCF, ASAH1, ASAP1, ASAP2, ASAP3, ASB3, ASCC2, ASCC3, ASF1A, ASGR1, ASGR2, ASH1L, ASH2L, ASMER1,
ASNS, ASPH, ASXL1, ASXL2, ATAD1, ATAD2, ATAD2B, ATAT1, ATE1, ATF2, ATF6B, ATF7, ATF7-NPFF, ATG12, ATG13, ATG14, ATG16L1, ATG16L2, ATG2B, ATG4B, ATG5, ATIC, ATL2, ATM, ATOSA,
ATP11A, ATP13A3, ATP1A1, ATP1B3, ATP2A1, ATP2A2, ATP2B1, ATP2C1, ATP5F1A, ATP5F1B, ATP5F1C, ATP5MK, ATP6V0A1, ATP6V0B, ATP6V1A, ATP6V1C1, ATP6V1E1, ATP6V1G2-DDX39B, ATP6V1H, ATP7B, ATP9A, ATPAF2, ATR, ATRAID, ATRX,
ATXN1, ATXN1-AS1, ATXN10, ATXN2, ATXN2L, ATXN3, ATXN7L3, AUH, AUP1, AVEN, AVL9, AXIN2, AZI2, AZIN1, B2M, B4GALT5, BABAM2, BACE1, BAG4, BAG6, BANP, BAZ1A, BAZ1B, BAZ2A, BAZ2B,
BBS2, BBS4, BBS9, BBX, BCCIP, BCL2L2, BCL2L2-PABPN1, BCL6, BCLAF1, BCS1L, BDP1, BECN1, BET1L, BIRC2, BIRC6, BISPR, BIVM, BIVM-ERCC5, BKGD, BLMH, BLOC1S5, BLOC1S5-TXNDC5, BLTP1, BLTP2, BLTP3A,
BLTP3B, BLZF1, BMP2K, BMP4, BMPR1A, BMS1, BMS1P4, BMS1P4-AGAP5, BNIP2, BPHL, BPIFB2, BPTF, BRAF, BRCA1, BRCC3, BRD10, BRD2, BRD4, BRK1, BRMS1L, BRWD1, BSCL2, BSDC1, BTAF1, BTBD19,
BTN2A1, BTN2A3P, BTN3A1, BTN3A3, BTRC, BUB1, BUB1B, BUB3, BYSL, BZW2, C12orf76, C17orf75, C1GALT1, C1RL, C20orf204, C20orf96, C22orf39, C2CD5, C2orf42, C2orf49-DT, C2orf72, C3, C4BPB, C5, C5orf22,
C5orf24, C6orf136, C6orf89, C8orf44, C8orf44-SGK3, C8orf76, C9orf85, C9orf85P2, CA13, CAAP1, CAB39, CABIN1, CACUL1, CAD, CADM1, CADPS2, CALCOCO1, CALCOCO2, CALCRL-AS1, CALD1, CALR, CAMK2D, CAMKMT, CAMSAP3, CAMTA1,
CAMTA2, CAND1, CAP2, CAPRIN1, CAPRIN2, CAPZA1, CAPZB, CARS2, CASC19, CASC3, CASD1, CASP10, CASP2, CASP8, CAST, CASTOR3P, CAT, CBFB, CBLB, CBR4, CBX4, CBX8, CC2D1A, CCAR1, CCAR2,
CCDC14, CCDC142, CCDC144NL-AS1, CCDC162P, CCDC174, CCDC18-AS1, CCDC186, CCDC40, CCDC47, CCDC50, CCDC6, CCDC66, CCDC82, CCDC88A, CCDC90B, CCDC90B-AS1, CCDC91, CCDC92, CCDC9B, CCN2, CCNB1IP1, CCNC, CCNH, CCNI, CCNL1,
CCNL2, CCNT1, CCNT2, CCNY, CCNY-AS1, CCNYL1, CCSAP, CCSER2, CCT2, CCT3, CCT4, CCT6A, CCT6A2P, CCT6A3P, CCT7, CCT8, CCZ1P1, CD2AP, CD2BP2, CD46, CD55, CDC123, CDC14B, CDC16, CDC25B,
CDC27, CDC37L1, CDC42BPA, CDC42BPB, CDC42SE1, CDC42SE2, CDC5L, CDC7, CDC73, CDCA7, CDH2, CDHR2, CDHR3, CDK12, CDK13, CDK17, CDK2AP1, CDK5RAP1, CDK5RAP2, CDK5RAP3, CDK6, CDK8, CDK9, CDKAL1, CDON,
CDR2, CDS2, CDYL, CEACAM1, CELF1, CEMIP2, CENATAC, CENPK, CENPV, CEP104, CEP164, CEP192, CEP250, CEP290, CEP350, CEP43, CEP57, CEP78, CEP83, CEP95, CERT1, CETN3, CFB, CFI, CFLAR,
CGGBP1, CHASERR, CHCHD3, CHCHD7, CHD1, CHD1L, CHD2, CHD3, CHD4, CHD6, CHD7, CHD8, CHD9, CHDH, CHFR, CHKA, CHKB, CHKB-CPT1B, CHM, CHN2, CHORDC1, CHPT1, CHRD, CHTOP, CHURC1-FNTB,
CIAO1, CIRBP, CIRSR, CKAP5, CLASP1, CLASP2, CLASRP, CLCC1, CLCN3, CLCN6, CLCN7, CLDND1, CLEC16A, CLEC2D, CLEC3B, CLHC1, CLIC4, CLINT1, CLIP1, CLK1, CLK2, CLK3, CLK4, CLMN, CLN8,
CLNS1A, CLOCK, CLPTM1L, CLPX, CLSTN1, CLTC, CMC1, CMC2, CMIP, CMPK1, CMTM8, CNDP2, CNKSR3, CNNM2, CNNM3, CNOT1, CNOT10, CNOT12, CNOT2, CNOT4, CNOT6L, CNOT9, CNST, CNTRL, CNTROB,
COA1, COA4, COASY, COBLL1, COCH, COG2, COG3, COG4, COG5, COG6, COG7, COL18A1, COL27A1, COL4A5, COL9A2, COL9A3, COMMD2, COMMD3, COMMD3-BMI1, COMMD7, COP1, COPA, COPB1, COPB2, COPS2,
COPS6, COPS7B, COQ6, COQ7, COX11, COX18, COX4I1, CP, CPD, CPEB2, CPEB4, CPN2, CPNE1, CPS1, CPSF1, CPSF3, CPSF6, CPSF7, CRACR2B, CREB1, CREB3L2, CREBBP, CREBRF, CREBZF, CRIM1,
CRK, CRLS1, CRTC3, CRY1, CRYZ, CRYZL2P, CRYZL2P-SEC16B, CS, CSDE1, CSE1L, CSNK1A1, CSNK1D, CSNK1E, CSNK1G3, CSNK2A1, CSNK2A2, CSPP1, CSTF2, CSTF3, CTC1, CTCF, CTDP1, CTDSPL, CTH, CTIF,
CTNNA1, CTNNAL1, CTNNBL1, CTNND1, CTPS1, CTPS2, CTTN, CUL1, CUL3, CUL4A, CUL5, CUL7, CUL9, CUTC, CUX1, CWC22, CWF19L2, CXADR, CYB5B, CYBA, CYFIP1, CYP27A1, CYP3A43, CYP3A5, CYP4F27P,
CYP4F3, CYP4V2, CYRIB, CYTH1, CYTH2, DAG1, DANCR, DAP3, DAPK1, DARS1, DAZAP1, DAZAP2, DCAF1, DCAF11, DCAF16, DCAF17, DCAF5, DCAF6, DCAF7, DCAF8, DCBLD1, DCDC2, DCP1A, DCP2, DCTD,
DCTN1, DCTN2, DCTN4, DCUN1D1, DCUN1D2, DCUN1D3, DCUN1D4, DDB1, DDB2, DDHD1, DDI2, DDIT3, DDX1, DDX11, DDX17, DDX18, DDX19A, DDX31, DDX39B, DDX3X, DDX3Y, DDX41, DDX42, DDX46, DDX47,
DDX5, DDX52, DDX55, DDX56, DECR2, DEDD, DEK, DELE1, DENND10, DENND11, DENND1A, DENND4A, DENND4C, DENND5A, DENND6A, DENR, DEPDC7, DERA, DESI1, DGAT1, DGCR8, DGKD, DGKE, DGKK, DGLUCY,
DGUOK, DHDDS, DHRS1, DHRS11, DHRS4-AS1, DHRSX, DHX15, DHX16, DHX30, DHX33, DHX35, DHX36, DHX38, DHX57, DHX8, DHX9, DIABLO, DIAPH1, DICER1, DIDO1, DIMT1, DIP2A, DIP2B, DIPK1A, DIS3,
DISC1, DIXDC1, DLAT, DLC1, DLEU1, DLEU2, DLG1, DLG5, DLGAP1-AS2, DLGAP4, DMD, DMKN, DMTF1, DMXL1, DMXL2, DNAAF9, DNAH14, DNAJA3, DNAJB11, DNAJB6, DNAJC10, DNAJC11, DNAJC13, DNAJC16, DNAJC17,
DNAJC2, DNAJC22, DNAJC5, DNAJC7, DNAJC9, DNHD1, DNM1L, DNM2, DNMT1, DNMT3A, DNPEP, DOCK1, DOCK4, DOCK5, DOCK7, DOK6, DOT1L, DPAGT1, DPF2, DPH6, DPH7, DPM1, DPP4, DPY19L1P1, DPY30,
DQX1, DR1, DRAM2, DRC4, DROSHA, DSG2, DSP, DST, DTNA, DTNB, DTWD1, DTYMK, DUS1L, DUSP16, DUSP22, DUSP6, DUXAP8, DVL2, DYM, DYNC1I2, DYNC1LI1, DYNC1LI2, DYNLRB2-AS1, DYNLT1, DYRK1A,
DYRK1B, E2F5, E4F1, EBLN3P, EBPL, ECHDC1, ECHDC2, ECHS1, ECI2, ECPAS, ECT2, EDA2R, EDC4, EDEM1, EDEM3, EDRF1, EEA1, EEF1AKMT2, EEF1D, EEF1E1, EEF1E1-BLOC1S5, EEF2, EEF2K, EEFSEC, EFHC1,
EFL1, EFTUD2, EGFL8, EGLN2, EHBP1, EHMT1, EHMT2, EIF1AX, EIF1AY, EIF2A, EIF2AK1, EIF2AK2, EIF2AK4, EIF2B2, EIF2B4, EIF2B5, EIF2S1, EIF2S3, EIF3A, EIF3B, EIF3D, EIF3E, EIF3G, EIF3H, EIF3J,
EIF4A1, EIF4A2, EIF4A3, EIF4B, EIF4E, EIF4E2, EIF4ENIF1, EIF4G3, EIF4H, EIF5, EIF5B, EIPR1, ELAC2, ELAVL1, ELF1, ELF2, ELL2, ELMO2, ELMOD3, ELOVL2, ELOVL5, ELP1, EMC2, EMC9, EML3,
EML4, EMSY, ENAH, ENC1, ENDOV, ENGASE, ENO2, ENOSF1, ENPP1, ENTPD4, ENTPD5, ENTR1, EOLA2-DT, EP300, EP400, EP400P1, EPB41, EPB41L2, EPB41L4B, EPB41L5, EPC2, EPG5, EPM2AIP1, EPN2, EPS15,
EPS15L1, EPS8, EPS8L3, ERBB3, ERBIN, ERC1, ERCC2, ERCC5, ERCC6L2, ERGIC2, ERGIC3, ERH, ERI1, ERI2, ERI3, ERICH1, ERLEC1, ERN1, ERO1A, ERRFI1, ERVK3-1, ESF1, ESPN, ESRP2, ESYT2,
ETAA1, ETF1, ETNK1, ETS2, ETV4, ETV5, EVA1A, EVA1A-AS, EWSR1, EXOC1, EXOC2, EXOC3, EXOC3L4, EXOC6, EXOC7, EXOG, EXOSC1, EXOSC10, EXOSC3, EXOSC7, EXOSC8, EXOSC9, EXT1, EXTL2, EZH2,
F5, FAABTP, FAF1, FAF2, FAH, FAM107B, FAM114A1, FAM120A, FAM120B, FAM133B, FAM135A, FAM135A-AS1, FAM13A-AS1, FAM13B, FAM168B, FAM169A, FAM177A1, FAM184A, FAM193A, FAM201A, FAM219B, FAM86B3P, FAM91A1, FANCA, FANCL,
FAR2P1, FARP1, FARP2, FARSB, FASTKD1, FASTKD2, FASTKD4, FAT1, FBRS, FBRSL1, FBXL17, FBXL20, FBXL21P, FBXL4, FBXL5, FBXO11, FBXO22, FBXO31, FBXO38, FBXO7, FBXO9, FBXW2, FBXW7, FCF1, FCHO2,
FCHSD2, FDFT1, FDPS, FECH, FER, FERRY3, FEZ2, FGA, FGB, FGFR4, FGL1, FH, FHIP2A, FIP1L1, FIRRE, FKBP10, FLNB, FLOT1, FLOT2, FLVCR1, FMC1-LUC7L2, FMNL2, FMO5, FMR1, FN1,
FN3KRP, FNBP1, FNBP1L, FNBP4, FNDC3A, FNDC3B, FNIP1, FNIP2, FNTA, FNTB, FOCAD, FOXJ3, FOXK2, FOXN2, FOXN3, FOXO1, FOXP1, FOXP4-AS1, FOXRED1, FPGS, FRA10AC1, FRAS1, FREM1, FRK, FRS2,
FRY, FRYL, FSD1L, FSIP2-AS1, FTCD, FTSJ3, FTX, FUBP1, FUBP3, FUS, FXR1, FXR2, FYRD1, G2E3, G3BP1, GABPB1-AS1, GABRE, GAK, GALK2, GALM, GALT, GAMT, GANAB, GAPVD1, GARS1,
GART, GAS2, GASK1B-AS1, GATAD1, GATAD2A, GATAD2B, GATD1-DT, GBA2, GBE1, GBF1, GCA, GCFC2, GCKR, GCLC, GCLM, GCN1, GDAP2, GDF15, GDI2, GDPD5, GEMIN5, GFM2, GFPT1, GGA2, GGA3,
GGCX, GGNBP2, GHITM, GHRLOS, GIGYF2, GINM1, GIT2, GK, GKAP1, GLA, GLDC, GLMN, GLO1, GLRX, GLRX3, GLS, GLYCTK, GLYR1, GMDS, GMDS-DT, GMNN, GMPR2, GNA12, GNAI3, GNAS,
GNG5, GNL1, GNL2, GNL3, GNPAT, GNS, GOLGA2, GOLGA2P5, GOLGA4, GOLGA6L9-OT1, GOLGB1, GOLM2, GOLT1B, GON4L, GOPC, GORASP2, GOSR1, GOSR2, GOT1, GPALPP1, GPAM, GPANK1, GPATCH2, GPATCH2L, GPATCH8,
GPBP1, GPBP1L1, GPC3, GPC6, GPCPD1, GPHN, GPRC5C, GPS1, GPT2, GRAMD1A, GRB10, GRB7, GREB1, GRSF1, GRTP1, GSAP, GSDMB, GSE1, GSK3B, GSN, GSR, GSS, GSTO1, GTF2E2, GTF2H4,
GTF2IP12, GTF2IP7, GTF2IRD1, GTF3A, GTF3C1, GTF3C2, GTF3C3, GTPBP1, GTPBP2, GTPBP3, GTPBP4, GUF1, GUSB, GUSBP11, GUSBP18, GYS1, H2AC6, H2AZ1, H2AZ2, HABP4, HACD2, HACE1, HADHA, HADHB, HAGH,
HAGLR, HAL, HARS2, HAUS1, HAUS3, HAUS4, HAUS6, HAX1, HBP1, HBS1L, HCG18, HDAC2, HDAC3, HDAC5, HDAC6, HDLBP, HEATR1, HEATR5A, HEATR5B, HEATR6, HECTD1, HECTD3, HECTD4, HELLS, HELZ,
HEMK1, HERC1, HERC2, HERC2P9, HERC4, HERPUD1, HEXIM2, HGD, HGS, HHEX, HIBADH, HIBCH, HIF1A, HIF1AN, HINT1, HIPK1, HIPK2, HIPK3, HIRA, HK2, HLF, HM13, HMBOX1, HMG20A, HMGA2,
HMGB1, HMGCR, HMGCS1, HMGN1, HMGN2, HMGN3, HMGN4, HMGXB3, HNMT, HNRNPA2B1, HNRNPC, HNRNPD, HNRNPDL, HNRNPH1, HNRNPH3, HNRNPK, HNRNPLL, HNRNPM, HNRNPR, HNRNPU, HNRNPUL2, HNRNPUL2-BSCL2, HOMER1, HOMER3, HOMEZ,
HOOK2, HOOK3, HOTAIRM1, HP1BP3, HPN, HPR, HPS4, HPS5, HS2ST1, HS3ST5, HSBP1, HSBP1L1, HSCB, HSD17B11, HSD17B12, HSD17B2, HSD17B4, HSDL1, HSDL2, HSPA12A, HSPA8, HSPA9, HSPBAP1, HSPD1, HSPE1,
HSPE1-MOB4, HSPH1, HTD2, HTRA2, HTT, HUWE1, HYCC1, HYCC2, HYPK, IARS1, IBTK, ICE1, ICE2, ID2, IDH1, IDH3B, IDI1, IFFO1, IFI35, IFNAR1, IFNAR2, IFNAR2-IL10RB, IFNGR1, IFRD1, IFT140,
IFT172, IFT20, IGDCC3, IGF1R, IGF2BP1, IGF2BP2, IGF2BP3, IGF2R, IKBKB, IKZF5, IL17RC, IL17RE, IL1R1, IL1RAP, IL6ST, ILK, ILKAP, ILRUN, IMMP1L, IMMP2L, IMMT, IMP4, IMPA1, IMPA2, ING4,
ING5, INO80, INO80E, INPP4A, INPP5D, INPP5F, INPPL1, INSIG2, INSR, INTS1, INTS10, INTS11, INTS14, INTS15, INTS2, INTS3, INTS6, INTS7, INTS8, INVS, IP6K2, IPO11, IPO4, IPO7, IPO8,
IPO9, IPPK, IQGAP2, IRAK1, IREB2, IRF2BP2, IRF3, IRF9, ISCU, ISOC1, IST1, ISY1-RAB43, ITCH, ITFG1, ITFG2-AS1, ITGA1, ITGA2, ITGA6, ITGAE, ITGAV, ITIH2, ITIH3, ITM2B, ITPA, ITPR2,
ITPRID2, ITSN1, IVD, IVNS1ABP, IWS1, JAG1, JMJD1C, JMY, JPX, JTB, KALRN, KANSL1, KANSL1L, KANSL1L-AS1, KANSL2, KANSL3, KAT2A, KAT7, KAT8, KATNA1, KATNBL1, KAZN, KBTBD11-OT1, KBTBD2, KCMF1,
KCNMB3, KCTD13, KCTD2, KCTD20, KCTD3, KDM1A, KDM2A, KDM3A, KDM3B, KDM4A, KDM4C, KDM5A, KDM5B, KDM5D, KDM6A, KDM6B, KDM7A, KDSR, KEAP1, KHDC4, KHK, KHNYN, KHSRP, KIAA0232, KIAA0753,
KIAA1671, KIDINS220, KIF12, KIF13A, KIF13B, KIF1B, KIF1C, KIF5B, KIF9-AS1, KIFC1, KIFC2, KIFC3, KIZ, KLC1, KLC4, KLF3, KLF6, KLHDC10, KLHDC3, KLHDC4, KLHL14, KLHL20, KLHL23, KLHL5, KLHL8,
KMT2A, KMT2B, KMT2C, KMT2E, KMT5B, KNTC1, KPNA1, KPNA5, KPNB1, KRABD3, KRABD5, KRI1, KRIT1, KRR1, KRTCAP2, KRTCAP3, KSR1, KTN1, KYAT1, KYAT3, KYNU, L3HYPDH, L3MBTL1, L3MBTL2, L3MBTL4,
LAMB1, LAMC1, LAMTOR4, LAMTOR5-AS1, LANCL1, LAPTM4A, LARGE1, LARP1, LARP1B, LARP4B, LARS1, LATS1, LATS2, LCLAT1, LCOR, LCORL, LDHA, LDLR, LEMD2, LENG8, LEPR, LEPROT, LGALS8, LGR4, LGR5,
LIAS, LIG3, LIMD1, LIME1, LIMK2, LIN28B, LIN52, LIN7A, LINC-PINT, LINC00106, LINC00174, LINC00242, LINC00339, LINC00479, LINC00511, LINC00667, LINC00852, LINC00862, LINC01060, LINC01089, LINC01118, LINC01270, LINC01341, LINC01348, LINC01355,
LINC01399, LINC01424, LINC01572, LINC01881, LINC02008, LINC02631, LIX1-AS1, LLGL2, LMAN1, LMBR1, LMO7, LNCAROD, LNPEP, LNPK, LONP2, LPCAT2, LPCAT3, LPGAT1, LPIN1, LPIN2, LPP, LRBA, LRCH1, LRCH3, LRIF1,
LRIG2, LRP1, LRP6, LRPAP1, LRPPRC, LRRC1, LRRC37A4P, LRRC41, LRRC59, LRRC8D, LRRFIP1, LRRFIP2, LSM1, LSM12, LSM14A, LSM14B, LSM8, LSS, LTB4R2, LTN1, LTO1, LTV1, LUC7L, LUC7L2, LUC7L3,
LYPLA1, LYPLA2, LYPLAL1, LYSMD3, LYSMD4, LYZ, LZIC, LZTS2, M6PR, MACF1, MACROH2A1, MACROH2A2, MAD2L1BP, MAGED1, MAGED2, MAGI1, MAGI1-IT1, MAGI2, MAGI2-AS3, MAGOHB, MALAT1, MALRD1, MALT1, MAML2, MAN1A1,
MAN1A2, MAN2A1, MAN2C1, MANBA, MAP1LC3B, MAP2K4, MAP2K5, MAP2K7, MAP3K2, MAP3K4, MAP3K7, MAP4, MAP4K3, MAP4K3-DT, MAP4K4, MAP4K5, MAPK1, MAPK14, MAPK1IP1L, MAPK6, MAPK8IP3, MAPK9, MAPKAPK5, MARCHF6, MARCHF7,
MARK2, MARK3, MARS1, MAST2, MAT1A, MAT2A, MATCAP1, MATN3, MATR3, MAU2, MAX, MAZ, MBD4, MBD5, MBD6, MBIP, MBL2, MBNL1, MBNL2, MBNL3, MBTD1, MBTPS1, MC1R, MCCC1, MCCC2,
MCEE, MCF2L, MCFD2, MCL1, MCM3, MCM3AP, MCM7, MCM8, MCTS1, MCTS2, MDC1, MDH1, MDK, MDM2, MDM4, MDN1, MED1, MED12, MED13, MED13L, MED14, MED20, MED23, MED24, MED25,
MED28-DT, MED6, MEF2A, MEGF8, MEMO1, MERTK, METAP1, METAP1D, METAP2, METTL14, METTL15, METTL17, METTL22, METTL2B, METTL3, METTL8, METTL9, MFF, MFN1, MFSD11, MFSD8, MGA, MGAT4A, MGAT5, MGME1,
MGST2, MIA2, MIB1, MICAL1, MICU3, MIDN, MINDY2, MINDY3, MINK1, MINPP1, MIPOL1, MIR17, MIR17HG, MIR22, MIR222, MIR222HG, MIR22HG, MIR3064, MIR34A, MIR34AHG, MIR3618, MIR374A, MIR4435-2HG, MIR455, MIR6757,
MIR6824, MIR6848, MIR761, MIRLET7A1HG, MIRLET7F2, MIRLET7IHG, MIX23, MKLN1, MKNK1, MLF2, MLH1, MLH3, MLLT10, MLLT6, MLX, MMAB, MMADHC-DT, MMD, MMS19, MNAT1, MOB1A, MOCOS, MOGS, MON2, MORC2,
MORF4L1, MORF4L2, MPC1, MPDZ, MPHOSPH6, MPHOSPH8, MPHOSPH9, MPRIP, MPST, MPV17, MPV17L, MRE11, MREG, MRFAP1L1, MRFAP1L2, MRNIP, MROCKI, MRPL1, MRPL13, MRPL19, MRPL22, MRPL24, MRPL27, MRPL32, MRPL38,
MRPL42, MRPL52, MRPL9, MRPS10, MRPS11, MRPS21, MRPS23, MRPS25, MRPS27, MRPS31, MRPS31P5, MRPS5, MRPS6, MRTFA, MRTFB, MSH3, MSH5, MSH5-SAPCD1, MSI2, MSL1, MSL2, MSS51, MSTO1, MSTO2P, MTA1,
MTA2, MTA3, MTAP, MTARC2, MTCH1, MTCH2, MTDH, MTERF2, MTERF3, MTF2, MTFMT, MTFR1, MTG1, MTG2, MTHFD1, MTHFD1L, MTHFD2, MTHFD2L, MTHFS, MTM1, MTMR10, MTMR12, MTMR3, MTMR9, MTPAP,
MTR, MTREX, MTRF1, MTRR, MTSS1, MTSS2, MTUS1, MTX2, MUC20-OT1, MVB12A, MVB12B, MVD, MXD1, MXRA7, MYC, MYCBP2, MYEF2, MYH10, MYH9, MYL6, MYL6B, MYO10, MYO18A, MYO19, MYO1B
